# abnormal vein development

Organism: Mus musculus (genes given as human orthologs)
Source: Harmonizome dataset MPO Gene-Phenotype Associations
Set type: phenotype
Association: gene-phenotype associations from phenotyping studies of knockout mice
Measurement: association by various assays depending on phenotype

anomaly in the process of forming the blood vessels that carry blood to the heart (Mammalian Phenotype Ontology, MP_0003411)

Genes (27):
- CXADR (CXADR cell adhesion molecule)
- RBPJ (recombination signal binding protein for immunoglobulin kappa J region)
- HSPG2 (heparan sulfate proteoglycan 2)
- MYCN (MYCN proto-oncogene, bHLH transcription factor)
- WASF2 (WASP family member 2)
- CCM2 (CCM2 scaffold protein)
- ADM (adrenomedullin)
- CDH5 (cadherin 5)
- PAM (peptidylglycine alpha-amidating monooxygenase)
- EPHB4 (EPH receptor B4)
- MYO18B (myosin XVIIIB)
- HDAC7 (histone deacetylase 7)
- FLT4 (fms related receptor tyrosine kinase 4)
- WNK1 (WNK lysine deficient protein kinase 1)
- PIP5K1C (phosphatidylinositol-4-phosphate 5-kinase type 1 gamma)
- TBX18 (T-box transcription factor 18)
- BRAF (B-Raf proto-oncogene, serine/threonine kinase)
- FURIN (furin, paired basic amino acid cleaving enzyme)
- GLI3 (GLI family zinc finger 3)
- DLL4 (delta like canonical Notch ligand 4)
- PTPRB (protein tyrosine phosphatase receptor type B)
- NR2F2 (nuclear receptor subfamily 2 group F member 2)
- ELP1 (elongator acetyltransferase complex subunit 1)
- EFNB2 (ephrin B2)
- TLL1 (tolloid like 1)
- ACVRL1 (activin A receptor like type 1)
- PIK3CA (phosphatidylinositol-4,5-bisphosphate 3-kinase catalytic subunit alpha)

Link: http://www.informatics.jax.org/searches/Phat.cgi?id=MP:0003411
